Relations of Homo sapiens RAB13 in curated interaction databases, through Pathway Commons

RAB13 interacts with ANLN (BioGRID) [PMID 31586073]; APLNR (BioGRID) [PMID 33961781]; APP (IntAct/BioGRID) [PMID 26960425]; ARL4D (BioGRID) [PMID 33961781]; ATG4A (BioGRID) [PMID 33961781]; BAG6 (BioGRID) [PMID 30804014]; BMI1 (IntAct) [PMID 34316702]; BTF3 (BioGRID) [PMID 33644029]; BTN3A3 (BioGRID) [PMID 33961781]; BTNL9 (BioGRID) [PMID 33961781]; CA14 (BioGRID) [PMID 33961781]; CALCOCO2 (BioGRID) [PMID 33545068]; CDC34 (BioGRID) [PMID 29564676]; CFTR (IntAct) [PMID 36012204]; CIT (BioGRID) [PMID 31586073]; COPE (BioGRID) [PMID 27684187]; CUL3 (BioGRID) [PMID 35563538]; DPPA4 (BioGRID) [PMID 26687479]; DUSP19 (BioGRID) [PMID 27432908]; DUSP6 (BioGRID) [PMID 27432908]; E2F3 (IntAct) [PMID 22157815]; ENTPD2 (BioGRID) [PMID 33961781]; EXD2 (BioGRID) [PMID 32877691]; EZH2 (BioGRID) [PMID 36517590]; F3 (BioGRID) [PMID 26186194].
RAB13 interacts with FAM174A (BioGRID) [PMID 33961781]; FFAR1 (BioGRID) [PMID 33961781]; FLCN (BioGRID) [PMID 28656962]; GABRD (IntAct/BioGRID) [PMID 30021884]; GDI1 (IntAct/BioGRID) [PMID 26496610, 28514442, 33961781, 35271311, 35343654]; GDI2 (BioGRID) [PMID 35271311]; GGA2 (BioGRID) [PMID 31076515]; HIF1A (BioGRID) [PMID 27320910]; HNRNPH1 (BioGRID) [PMID 26760575]; HRAS (IntAct/BioGRID) [PMID 30194290, 30639242]; HSPA8 (BioGRID) [PMID 32687490]; INS (BioGRID) [PMID 32457219]; INSRR (BioGRID) [PMID 33961781]; ITGB1 (BioGRID) [PMID 31076515]; KCNE3 (BioGRID) [PMID 33961781]; KRAS (IntAct/BioGRID) [PMID 30194290, 30639242]; LAMP1 (IntAct/BioGRID) [PMID 29568061]; LAMP2 (BioGRID) [PMID 34079125]; LAMP3 (BioGRID) [PMID 34079125]; LONP1 (BioGRID) [PMID 32877691]; LRRC25 (BioGRID) [PMID 33961781]; LRRK2 (IntAct) [PMID 31046837]; MAP1LC3B (BioGRID) [PMID 33545068]; MAPT (IntAct) [PMID 35063084]; MARCKS (BioGRID) [PMID 34079125].
RAB13 interacts with MICA (BioGRID) [PMID 33961781]; MICALL1 (BioGRID) [PMID 21795389]; MICALL2 (BioGRID) [PMID 36307841]; MOB3B (BioGRID) [PMID 37536630]; MYC (BioGRID) [PMID 29467282]; NANOG (BioGRID) [PMID 26687479]; NBR1 (BioGRID) [PMID 33545068]; NR2C2 (BioGRID) [PMID 30463901]; NRAS (IntAct/BioGRID) [PMID 30194290, 30639242]; OCRL (IntAct) [PMID 21378754]; OPALIN (BioGRID) [PMID 33961781]; PCGF1 (BioGRID) [PMID 26687479]; PDE6D (IntAct/BioGRID/HPRD) [PMID 9712853]; PKIA (IntAct) [PMID 15096524]; PLEKHA4 (BioGRID) [PMID 31091453]; POU5F1 (BioGRID) [PMID 26687479]; PPM1H (IntAct) [PMID 31663853]; PVR (BioGRID) [PMID 33961781]; RAB11A (BioGRID) [PMID 21795389]; RAB1A (IntAct) [PMID 22939626]; RAB1B (BioGRID) [PMID 35271311]; RAB7A (BioGRID) [PMID 21795389]; RAB8A (BioGRID) [PMID 21795389]; RAB8B (IntAct/BioGRID) [PMID 27184079, 28514442, 33961781]; RABGAP1L (BioGRID) [PMID 16923123].
RAB13 interacts with RABIF (BioGRID) [PMID 33961781, 35271311]; RFFL (BioGRID) [PMID 30659120]; RHOB (BioGRID) [PMID 34079125]; RHOT2 (BioGRID) [PMID 32877691]; RNF115 (BioGRID) [PMID 35343654]; RPA1 (BioGRID) [PMID 24332808]; RPA2 (BioGRID) [PMID 24332808]; RPA3 (BioGRID) [PMID 24332808]; RPN2 (BioGRID) [PMID 36168628]; S1PR4 (BioGRID) [PMID 33961781]; SFPQ (BioGRID) [PMID 35271311]; SLC31A1 (BioGRID) [PMID 33961781]; SMAD4 (BIND/HPRD) [PMID 15761153]; SMURF2 (BIND/HPRD) [PMID 15761153]; SORT1 (IntAct/BioGRID) [PMID 26496610]; SPATA46 (BioGRID) [PMID 33961781]; SPRTN (BioGRID) [PMID 33567341]; SRPRB (BioGRID) [PMID 26186194]; TGFBR1 (BIND/HPRD) [PMID 15761153]; TGOLN2 (BioGRID) [PMID 26186194]; TLR9 (BioGRID) [PMID 35343654]; TRIM25 (BioGRID) [PMID 29117863]; TRIM67 (BioGRID) [PMID 36215168]; TSPAN3 (BioGRID) [PMID 33961781]; TUBA1A (IntAct/BioGRID) [PMID 29568061].
RAB13 interacts with UBL4A (BioGRID) [PMID 23246001]; UBQLN2 (BioGRID) [PMID 33277362]; VSIG4 (BioGRID) [PMID 26186194, 33961781]; WIF1 (BioGRID) [PMID 33961781]; WWOX (BioGRID) [PMID 30619736]; ZRANB1 (BioGRID) [PMID 35944360].
RAB13 is in a complex with MICALL1 (CORUM) [PMID 21795389].